Organism: Homo sapiens
Source: SynGO

Annotated genes (1):
- ITPR3 (inositol 1,4,5-trisphosphate receptor type 3): PMID 10096607 (intacttissue, em, antibody)

Synaptic term: integral component of presynaptic ER membrane
GO term: SYNGO:presyn_er_membrane_integral
